# AZ1366

Organism: Homo sapiens
Source: Probes & Drugs

Targets (4):
- TNKS2 (tankyrase 2): inhibitor; biochemical pActivity 8.0
- TNKS (tankyrase): inhibitor; biochemical pActivity 8.15
- PARP2 (poly(ADP-ribose) polymerase 2): inhibitor; biochemical pActivity 6.63
- PARP1 (poly(ADP-ribose) polymerase 1): inhibitor; biochemical pActivity 6.25
